# Vitamin D Receptor Pathway

Organism: Homo sapiens
Source: miEAA, miRPathDB WikiPathways mature

microRNAs (47):
hsa-miR-187-3p, hsa-miR-6874-5p, hsa-miR-494-3p, hsa-miR-3617-5p, hsa-miR-138-5p, hsa-miR-299-5p, hsa-miR-21-5p, hsa-miR-6749-5p, hsa-miR-132-5p, hsa-miR-451a, hsa-miR-148a-3p, hsa-miR-3169, hsa-miR-145-5p, hsa-miR-6883-3p, hsa-miR-206, hsa-miR-29a-3p, hsa-miR-95-3p, hsa-miR-4633-3p, hsa-miR-148a-5p, hsa-miR-146a-5p, hsa-miR-8089, hsa-miR-625-3p, hsa-miR-491-3p, hsa-miR-4265, hsa-miR-574-3p,
hsa-miR-4322, hsa-miR-1909-5p, hsa-miR-125b-5p, hsa-miR-6500-5p, hsa-miR-563, hsa-miR-641, hsa-miR-23a-3p, hsa-miR-429, hsa-miR-152-3p, hsa-miR-10b-5p, hsa-miR-892b, hsa-miR-4296, hsa-miR-323b-3p, hsa-miR-199a-5p, hsa-miR-22-3p, hsa-miR-380-5p, hsa-miR-223-3p, hsa-miR-127-3p, hsa-miR-16-2-3p, hsa-miR-335-5p, hsa-miR-3147, hsa-miR-422a
